Intrinsic factor congenital deficiency of
Homo sapiens, Enrichr library Rare Diseases GeneRIF ARCHS4 Predictions

Set type: genes associated with a disease
Resource: https://www.ncbi.nlm.nih.gov/gene/about-generif

Genes (200):
A1CF, A2M, ABCC6, ACAA1, ACOX1, ACSL5, ADH1A, ADH1C, ADH6, AFM, AGFG2, AGT, AGXT, AHSG, AKR7A3, ALB, AMBP, ANG, ANGPTL3, ANPEP, ANXA11, ANXA4, APOA2, APOA5, APOC3,
APOC4-APOC2, APOH, APOL6, ARG1, ASGR1, ASGR2, ASL, BCL3, C1RL, C1S, C2, C2orf72, C3, C4A, C4BPA, C5, C8A, C8B, CASP5, CCL15-CCL14, CEACAM1, CES2, CFB, CFI, CIDEB,
CLDN2, CPB2, CREB3L3, CTDSP1, CTRB2, CYP2C8, CYP2C9, CYP2D6, CYP2E1, CYP4F12, CYP4F3, DMBT1, DPYS, DUOX2, DUOXA2, ENTPD5, EPS8L3, F2, F5, F7, F9, FABP1, FGA, FGB, FGG,
FGL1, FMO3, FMO5, FTCD, FURIN, FUT3, G6PC1, GC, GCKR, GJB1, GK, GLYCTK, GMDS, GPX2, H6PD, HAO1, HGD, HGFAC, HLA-A, HNF4A, HP, HPN, HPR, HPX, HSD17B6,
IGF2R, IGHA1, IGHA2, IGHV3-74, IL13RA1, INHBC, ITIH1, ITIH2, ITIH3, ITIH4, KHNYN, KNG1, LGALS4, LRG1, LRP10, MAN1A1, MAT1A, MBL2, MLXIPL, MOGAT2, MST1, MST1P2, MTND4P20, MTTP, MUC13,
MVP, NOS2, NR0B2, NR1H4, NR1I2, OLFM4, ORM1, ORM2, OTC, PAH, PCK2, PLA2G12B, PLA2G2A, PLD1, PLG, PLS1, PROC, PRODH2, PTPRH, RBP4, REG1A, REG3A, RNF128, RP11-407N17.3, RP11-903H12.5,
RPS6KA3, RRBP1, SAA4, SEC16B, SECTM1, SELENOP, SEMA4G, SERPINA1, SERPINA11, SERPINA3, SERPINA4, SERPINA5, SERPINA7, SERPINC1, SERPIND1, SERPINF2, SLC22A1, SLC22A7, SLC2A2, SLC38A3, SLC39A14, SLC39A5, SMLR1, SPINK4, STAT6,
SUSD6, TAP1, TEP1, TF, TGOLN2, TM4SF5, TMBIM1, TMEM127, TMEM176A, TMEM176B, TMEM37, TMEM45B, TNFRSF1A, TNFSF10, TRIM15, TSPAN8, UBD, UGT1A4, UGT2A3, UGT2B10, UGT2B7, UNC5CL, VIL1, VNN1, VTN
